Organism: Mus musculus
Source: miEAA, miRWalk GO mature

microRNAs (11):
- mmu-miR-17-5p
- mmu-miR-181a-5p
- mmu-miR-18a-5p
- mmu-miR-19b-3p
- mmu-miR-205-5p
- mmu-miR-20a-5p
- mmu-miR-214-3p
- mmu-miR-216a-5p
- mmu-miR-217-5p
- mmu-miR-21a-5p
- mmu-miR-486a-5p

microRNA set: GO0035749 myelin sheath adaxonal region
